PRC1-AS1 (Homo sapiens): relations recorded in curated interaction databases

PRC1-AS1 interacts with TRIM25 (BioGRID) [PMID 29117863].